Transcription factor: ZNF682 (zinc finger protein 682)
Species: Homo sapiens
Database: ChEA3, GTEx co-expression library
Content: the 300 genes whose expression follows the factor's most closely across GTEx samples

Co-expressed genes (300):
ZNF418, RNF170, AGK, TRMT9B, KCNC3, GOLGA8A, PLEKHH1, ZNF606, MRPS25, ABCA11P, ZNF75A, ZNF540, GLCCI1, RIC3, C10orf95-AS1, TMEM147-AS1, EPM2AIP1, ZNF721, ZNF551, OSGEP, TARBP1, ZNF605, KRABD5, PHEX-AS1, ZNF419,
ZNF529, ZNF441, ZNF497, SAMD12, ZNF439, ZNF512B, MTERF4, DOCK3, DGKI, RCBTB1, PWAR6, ATP13A4, SPG7, ATP8A1, ZNF793, MTERF2, HECTD4, ZFP14, RMST, FRMPD3, STOX2, TTC19, GAL3ST3, PPP1R13B, PAXIP1-DT,
GOLGA8B, ZNF544, ZNF493, HNRNPA1L2, SUGT1P3, IPCEF1, RAD51-AS1, SEC24B-AS1, LINC00665, ZNF334, ZNF382, ZNF528, LUC7L3, KLHL3, TMEM161B-DT, NEBL-AS1, RALGPS1, SS18L1, NKX2-1, ZNF195, INPP5J, NKX2-1-AS1, CACNB4, ZNF680, DOP1A,
ZNF211, TRAPPC6B, TPCN1, ZNF90, ABLIM1, TSHR, TRMU, ZNF549, RAP1GAP, ZNF30, ZNF182, SLC2A11, CNTN6, LINC01508, VN1R1, HIRA, CADM1, FMR1, COQ4, MFSD8, PCLO, LIN7C, MAPK8, SFTA3, AFG3L1P,
SAMD10, ANGEL2, FBXO44, ADAM22, TSC1, C2orf15, GPR158, POLR3F, DANT2, MPPED2, TMEM120B, ARK2C, C2CD5, IVD, MBIP, ZNF790-AS1, LINC01167, COL23A1, GPR137C, ZNF254, LCN12, STXBP5L, ANK3, MIR600HG, CD47,
MSANTD2, CAMK2B, STK3, KCNA1, CCSAP, SPHKAP, PAX8, SLC35F4, ZNF461, ZNF251, PLEKHD1, FAM218A, BRICD5, SYNE4, TOP2B, WSCD2, SCN2A, GRIPAP1, PARP2, KCND2, LZTS3, CALN1, RUFY2, ULK3, SLC10A5,
ABHD10, ZNF248, TRIM9, USP49, WDR59, TPMT, GRIN2C, PDIK1L, CAMK4, SLC26A7, ZNF302, SLC25A14, SMCR5, ZNF154, MATR3, ZNF875, GRM1, TFAP2E, PAX6, SLC16A11, SNRPN, RPAP2, NDRG4, ZNF223, GRIK2,
ZNF114, CNKSR2, IYD, OIP5-AS1, GPHN, SYNE1, SRGAP3, ZNF133, TAS2R14, PRPF39, KIFC2, ARAP2, TMEM178A, RBAK, ZNF814, UPF3A, ANKS6, ZNF260, CHN2, ZNF506, NIPAL3, UBAP1L, MTCH1, ZIK1, CACNA1I,
RAB11B, PDE8B, PSD3, MARCHF9, SKA2, UBE2R2, BCL7A, TRIM2, SRRM3, TG, ZNF486, LINC02449, ELAVL3, PATJ, RAB26, CBR4, PAK5, SNX22, LINC01516, PPP1R3E, ZNF681, VWC2, RGL3, KHDC1, CLVS2,
ACAP3, GLMN, ZMYM6, FGF17, KCTD6, TBC1D24, VPS53, HOOK3, MAPK8IP3, IFT25, LINC01284, ZMIZ2, SLC35F3, ZNF585B, ABHD12, MTMR4, PLA2G4B, DISP2, VPS45, KCTD8, DIRAS2, BIVM, MROH1, DNM3, RBM26,
ZNF714, CIRBP, EPB41L5, RGS17, ETV1, TIAM1, ARVCF, B3GALNT1, TAS2R4, PRPSAP2, ZNF143, SYT9, ZNF528-AS1, ZNF547, FAHD2A, ZNF566, PRTG, PTPRD, MCF2L, ZC3H7B, STAM-DT, C20orf203, SNHG20, SH3GL2, SNRNP70,
MYT1, PHYHIP, ZNF804B, ZNF37A, STRCP1, TPD52, ENO2, CENATAC, ZNF772, ZNF726, GPR12, NAPG, CLASP2, RNF112, ZFAND3, SLC12A8, TMEM41B, ZC3H10, ANP32E, ZC3H8, ALS2, LINC01089, CAPN10-DT, SEZ6, LNCNEF
